# hsa-miR-3677-3p

Organism: Homo sapiens
Source: Harmonizome dataset TargetScan Predicted Nonconserved microRNA Targets
Set type: microRNA
Association: target gene-microRNA associations predicted using nonconserved miRNA seed sequences
Measurement: association by computational motif search

Genes (86):
- SHISA9 (shisa family member 9)
- TRUB2 (TruB pseudouridine synthase family member 2)
- TAGLN2 (transgelin 2)
- KLF1 (KLF transcription factor 1)
- ITPR1 (inositol 1,4,5-trisphosphate receptor type 1)
- TMEM229A (transmembrane protein 229A)
- SF3B6 (splicing factor 3b subunit 6)
- VGLL2 (vestigial like family member 2)
- NAP1L5 (nucleosome assembly protein 1 like 5)
- DNAJC22 (DnaJ heat shock protein family (Hsp40) member C22)
- SORT1 (sortilin 1)
- IL2RB (interleukin 2 receptor subunit beta)
- ZC4H2 (zinc finger C4H2-type containing)
- SPHK1 (sphingosine kinase 1)
- YY2 (YY2 transcription factor)
- ARID1B (AT-rich interaction domain 1B)
- CGREF1 (cell growth regulator with EF-hand domain 1)
- AKAP12 (A-kinase anchoring protein 12)
- ANGPTL4 (angiopoietin like 4)
- TWIST2 (twist family bHLH transcription factor 2)
- CSF3 (colony stimulating factor 3)
- DNAJC5 (DnaJ heat shock protein family (Hsp40) member C5)
- RBM43 (RNA binding motif protein 43)
- H2BW1 (H2B.W histone 1)
- LUZP1 (leucine zipper protein 1)
- KDM4B (lysine demethylase 4B)
- FCRLB (Fc receptor like B)
- TREM1 (triggering receptor expressed on myeloid cells 1)
- HAUS6 (HAUS augmin like complex subunit 6)
- MIEN1 (migration and invasion enhancer 1)
- ACVRL1 (activin A receptor like type 1)
- C11orf16 (chromosome 11 open reading frame 16)
- IL2RA (interleukin 2 receptor subunit alpha)
- WDR86 (WD repeat domain 86)
- CRBN (cereblon)
- SPNS1 (SPNS lysolipid transporter 1, lysophospholipid)
- GPATCH3 (G-patch domain containing 3)
- RANBP2 (RAN binding protein 2)
- LCOR (ligand dependent nuclear receptor corepressor)
- GGT6 (gamma-glutamyltransferase 6)
- BRD9 (bromodomain containing 9)
- SERPINB5 (serpin family B member 5)
- TMEM150C (transmembrane protein 150C)
- TTLL11 (tubulin tyrosine ligase like 11)
- HMGCR (3-hydroxy-3-methylglutaryl-CoA reductase)
- BMP8A (bone morphogenetic protein 8a)
- MICAL3 (microtubule associated monooxygenase, calponin and LIM domain containing 3)
- DLGAP2 (DLG associated protein 2)
- PSME3 (proteasome activator subunit 3)
- RCAN1 (regulator of calcineurin 1)
- PTCD1 (pentatricopeptide repeat domain 1)
- KBTBD6 (kelch repeat and BTB domain containing 6)
- ATP5MF-PTCD1 (ATP5MF-PTCD1 readthrough)
- MMP15 (matrix metallopeptidase 15)
- PIK3R3 (phosphoinositide-3-kinase regulatory subunit 3)
- RPL22L1 (ribosomal protein L22 like 1)
- TMLHE (trimethyllysine hydroxylase, epsilon)
- HAS3 (hyaluronan synthase 3)
- BAZ1A (bromodomain adjacent to zinc finger domain 1A)
- ABLIM3 (actin binding LIM protein family member 3)
- RAB3D (RAB3D, member RAS oncogene family)
- CTC1 (CST telomere replication complex component 1)
- ANKRD33B (ankyrin repeat domain 33B)
- SAMD4B (sterile alpha motif domain containing 4B)
- PXN (paxillin)
- SH3BP5 (SH3 domain binding protein 5)
- MBL2 (mannose binding lectin 2)
- HGSNAT (heparan-alpha-glucosaminide N-acetyltransferase)
- SPRED2 (sprouty related EVH1 domain containing 2)
- FAM53A (family with sequence similarity 53 member A)
- ERP29 (endoplasmic reticulum protein 29)
- CAMK2N1 (calcium/calmodulin dependent protein kinase II inhibitor 1)
- MEN1 (menin 1)
- MBTD1 (mbt domain containing 1)
- SLC36A1 (solute carrier family 36 member 1)
- CFAP90 (cilia and flagella associated protein 90)
- CD200 (CD200 molecule)
- MS4A2 (membrane spanning 4-domains A2)
- CRACD (capping protein inhibiting regulator of actin dynamics)
- LIX1 (limb and CNS expressed 1)
- KLF12 (KLF transcription factor 12)
- MOB4 (MOB family member 4, phocein)
- CHN2 (chimerin 2)
- HSPE1-MOB4 (HSPE1-MOB4 readthrough)
- APLP2 (amyloid beta precursor like protein 2)
- PTGFRN (prostaglandin F2 receptor inhibitor)

Link: http://www.targetscan.org/cgi-bin/targetscan/vert_70/targetscan.cgi?mirg=hsa-miR-3677-3p
